# CGP-191

Organism: Homo sapiens
Source: Probes & Drugs

Targets (4):
- SRC (SRC proto-oncogene, non-receptor tyrosine kinase): biochemical pActivity 6.3
- EGFR (epidermal growth factor receptor): biochemical pActivity 6.1
- PLD2 (phospholipase D2): biochemical pActivity 5.98
- PLD1 (phospholipase D1): biochemical pActivity 5.9
